Organism: Mus musculus
Source: Alliance of Genome Resources disease annotations
Evidence codes: IEA electronic annotation

Associated genes (7):
- Ampd1 (adenosine monophosphate deaminase 1): implicated via orthology, IEA based on AMD1 (Sce)
- Ampd2 (adenosine monophosphate deaminase 2): implicated via orthology, IEA based on AMD1 (Sce)
- Ampd3 (adenosine monophosphate deaminase 3): implicated via orthology, IEA based on AMD1 (Sce)
- Clp1 (CLP1, cleavage and polyadenylation factor I subunit): implicated via orthology, IEA based on CLP1 (Sce)
- Prdm13 (PR domain containing 13): implicated via orthology, IEA based on PRDM13 (Hsa)
- Tbc1d23 (TBC1 domain family, member 23): implicated via orthology, IEA based on tbc1d23 (Dre)
- Toe1 (target of EGR1, member 1 (nuclear)): implicated via orthology, IEA based on toe1 (Dre)

Further genes annotated to more specific terms (21):
Minpp1, Pclo, Cdc40, Exosc3, Exosc8, Exosc1, Tsen34, Chmp1a, Vrk1, Tsen2, Exosc9, Ppil1, Rars2, Tsen54, Vps51, Slc25a46, Vps53, Atad3a, Tsen15, Coasy, Sepsecs

Disease: pontocerebellar hypoplasia
A neurodegenerative disease that is characterized by underdevelopment of the pons and cerebellum.
Identifier: DOID:0060264
Synonyms: congenital pontocerebellar hypoplasia; PCH; PONTONEOCEREBELLAR HYPOPLASIA
Parent terms: is a neurodegenerative disease; is a cerebellar disease
Child terms with annotated genes: pontocerebellar hypoplasia type 3 (1); pontocerebellar hypoplasia type 4 (1); pontocerebellar hypoplasia type 5 (1); pontocerebellar hypoplasia type 6 (1); pontocerebellar hypoplasia type 7 (1); pontocerebellar hypoplasia type 8 (1); pontocerebellar hypoplasia type 9 (1); pontocerebellar hypoplasia type 10 (1); neonatal lethal pontocerebellar hypoplasia, hypotonia, and respiratory insufficiency syndrome (1); pontocerebellar hypoplasia type 1 (6); pontocerebellar hypoplasia type 11 (1); pontocerebellar hypoplasia type 14 (1); pontocerebellar hypoplasia type 15 (1); pontocerebellar hypoplasia type 12 (1); pontocerebellar hypoplasia type 2 (6); pontocerebellar hypoplasia type 13 (1); pontocerebellar hypoplasia type 16 (1)
